Organism: Homo sapiens
Source: ChEA3 tissue library, fibroblast
Content: genes co-expressed with the factor in samples of this tissue

Co-expressed genes (300):
HEY1 POU4F1 PDX1 ZNF768 CDX2 E2F6P4 LBX1 NKX2-5 HOXD13 PRDM13 RHOXF1P3 DADB-110M10.7 XXBAC-BPG32J3.19 AMOT KRTAP19-1 RPS2 NKX2-4 EN2 ZNF703 NUP62CL RADX DUSP15 RP6-24A23.6 CLEC4F IRS4
HMX1 CD207 NHLH2 ESX1 FOXC1 SMIM45 GPR27 HOXB9 SHISA8 SPINK2 HS6ST2 SPDYC RPL39 RPS4X CA2 HAPLN2 RHOXF1 CYP4F32P CDC25A GBX1 CA8 CDC7 FLT4 CSNK1E CKMT1B
FOXN4 MAGEB18 CEBPG H1-0 ZCCHC12 RHOXF1P1 CRYGD RP11-364B14.3 PRSS30P BCOR CBY2 FOXRED2 PYGL RPL41P2 IGLVIVOR22-1 HELT OLIG1 TRAV19 RNF138 EXO1 TOMM20 SLAIN1 TUBBP5 GSTM3P1 PARP1
EMD RPL4 RBM11 EEF1G CDT1 CSPG5 ZNF711 DHFR TSC22D3 COQ8A MST1 CKMT1A RAC3 MAGEB2 USP1 PRRT4 TAS2R2 PAN2 MAPK15 KLHL14 AP000936.1 RPL36A RPL29 SCML1 CEBPA
DIPK1B NUP133 AK2 DMRT3 ZNF24 DUSP9 TAF5L BEX2 RPRD1A PLS3 YARS1 SLC44A5 TMEM74B KRTAP19-3 EZHIP MAZ MIEF1 RACK1 BMP7 HDAC1 TRAV18 MNX1 FAM199X MYO3A MST1P2
SYNGR4 CRYGFP SOWAHA VARS2 CRYGC MAGEA2B HMGN1 PRR14 TP73 OLIG2 ZBBX RPSA LUZP4 ZBTB33 ZNF664 ATF4 MAPK8IP2 GPC3 ABCC8 RPL3 RPS6 H2BW1 EMX1 CNPY1 MZT1
DDX17 RP13-346H10.2 DACH1 PROK2 PPP1R8 LBR HOOK1 RP5-862P8.2 ADCK2 LRFN1 LHX6 NKRF ZNF503 PAGE4 AMBN DCLRE1A PYCR2 SERBP1 NUP210 GRK6 CCDC117 RBBP4 ALDH5A1 PNMA8A TRAV8-6
RBBP7 HES4 DPYSL5 CALCB LRATD2 RASGEF1C RPL24 AL589743.1 PHF10 RPS18 CKB GLO1 RNF40 ASNS SESN2 RPA2 RFC5 ZBED10P KHDRBS1 SDE2 HOMER2P1 ANKRD34B MAP7D2 C2orf72 HPCAL4
FANCI DERL3 NUP205 OBI1 PDXP HNRNPA1 HIRIP3 RPL9 HOXD10 MYBL2 LIN9 RPL18 NCBP2L SMC1A RRP1B RPL8 TBC1D4 RBM26 CRKL ALX1 RPL7A RPS7 PRCC GDI1 HOXC13
RP11-392E22.5 DENND11 SNX10 DDIT4 MPI CYP4F33P RPS8 COL2A1 DIS3 YTHDF2 AC073464.7 DTL ST13 C1orf35 EPB41 KCNJ4 JAG2 SEPHS2 TMEM106C HIC2 MRPL37 FGF21 RPS17 MDC1 GLB1L2
TARBP1 DLX4 GOLGA2P7 BEX5 STOX1 ISYNA1 ELP1 DSC3 HTATSF1 GOLGA8T COCH NRARP MARCKSL1 DARS2 RPS10 DUS1L VGLL2 PYGO2 ATF3 FEN1 MPPED1 TIMCC ZCCHC3 AGTPBP1 BP-2171C21.4
ZRANB2 DEAF1 MANEAL LIG1 AFDN OR13Z2P LUC7L2 AD000091.3 XK RPL36 RPL6 RPL26 MAML1 CPVL HNRNPA3 RHPN1 CCSAP NOXA1 WDR6 PHF6 SCML2 RPS3A PICK1 XCL2 LMTK1

Transcription factor: BARHL2 (BarH like homeobox 2)
